Organism: Homo sapiens
Source: HumanCyc, Enrichment Map gene sets

Genes (14):
- TBXAS1 (thromboxane A synthase 1)
- HPGD (15-hydroxyprostaglandin dehydrogenase)
- PTGS1 (prostaglandin-endoperoxide synthase 1)
- PTGR1 (prostaglandin reductase 1)
- CBR1 (carbonyl reductase 1)
- PTGDS (prostaglandin D2 synthase)
- PTGES2 (prostaglandin E synthase 2)
- PTGR2 (prostaglandin reductase 2)
- HPGDS (hematopoietic prostaglandin D synthase)
- PTGES (prostaglandin E synthase)
- PTGS2 (prostaglandin-endoperoxide synthase 2)
- PTGIS (prostaglandin I2 synthase)
- PTGES3 (prostaglandin E synthase 3)
- AKR1C3 (aldo-keto reductase family 1 member C3)

Pathway: C20 prostanoid biosynthesis
Identifier: 15369
